SC-14031 (FOXH1)
Homo sapiens, Harmonizome dataset NURSA Protein Complexes

Set type: protein complex
Association: protein-protein complex associations by identification of protein in complex recovered using IP-MS
Measurement: protein complex by immuno-precipitation followed by mass spectrometry

Genes (180):
ACTB, ACTC1, ACTL6A, ACTN3, AHNAK, ALDOA, ANXA1, ANXA2, AP1B1, AP1G1, AP1M1, AP2B1, APEX1, ARFGAP3, ARHGEF2, B4GALT4, BUB3, C4B, CCAR1, CCAR2, CCT2, CCT6A, CPD, CPSF6, CSTF1,
CSTF2, CSTF2T, CSTF3, DDB1, DDX17, DDX39A, DDX5, DHX15, DHX9, DIDO1, DNM1L, DNM2, DSP, DYNC1H1, EEF1A1, EEF1D, EEF1G, EFTUD2, EIF2S1, EIF3D, EIF4A1, EIF4A3, EIF4G1, ENO1, EPRS1,
FAM161A, FASN, FEN1, FILIP1L, FIP1L1, FLNA, FTH1, FUBP1, GAPDH, GCN1, GEMIN5, GTF2I, HCFC1, HDGF, HDLBP, HNRNPA1, HNRNPA2B1, HNRNPA3, HNRNPAB, HNRNPD, HNRNPK, HNRNPL, HNRNPM, HNRNPU, HNRNPUL1,
HSP90AA1, HSP90AB1, HSP90B1, HSPA1B, HSPA1L, HSPA5, HSPA6, HSPA8, HSPA9, HSPB1, HSPD1, ILF3, INO80, IQGAP1, KHSRP, KIF23, KLHL11, LARS1, LDHA, LMNA, MAD1L1, MARS1, MATR3, MSH2, MYH9,
NACA, NCOA5, NDRG1, NOLC1, NONO, NPM1, NUCLEOLIN, NUMA1, PARP1, PCBP2, PCDH15, PGK1, PKM, POGZ, PRKDC, PRPF8, PSMC2, PSMC5, PSMC6, PSMD1, PSMD13, PSMD2, PSMD3, PSMD6, PSMD7,
PSMD8, PUF60, RAP1GAP, RBM10, RBM25, RBM39, RBMXL1, RCOR1, RFC2, RFC3, RFC4, RFX5, RHOBTB1, RIF1, RNH1, RPL8, RPS27A, RPS4Y1, RPSA, RRM2, SAFB, SEPTIN2, SEPTIN9, SF3B1, SFPQ,
SMARCA4, SND1, SNRNP200, SNRNP40, SP1, SPTAN1, SPTBN1, TARDBP, TCOF1, TFAP4, TKT, TOP2A, TOP2B, TP53BP1, TPR, TRIP13, TUBA1B, TUBA3E, TUBB, U2AF1, U2AF2, UBA1, UCHL5, VARS1, VCP,
VIM, XRCC6, YLPM1, YWHAE, YWHAZ
